GO term: oxygen binding
Species: Macaca mulatta
Database: Gene Ontology annotations
Description: Binding to oxygen (O2).
Identifier: GO:0019825
Parent terms: is a small molecule binding
Aspect: molecular function
Evidence codes: IBA biological aspect of ancestor; IEA electronic annotation; ISS sequence or structural similarity

Genes annotated directly (2):
- ALB (albumin): contributes to, IEA; ISS
- NGB (neuroglobin): enables, IEA; IBA; ISS

Genes annotated directly: enables, IEA (12):
ADGB, CYGB, CYP2F1, CYP3A43, HBA, HBA1, HBB, HBE1, HBG2, HBM, HBQ1, MB
